# negative regulation of protein catabolic process

Organism: Homo sapiens
Source: miEAA, miRPathDB GO Biological process mature

microRNAs (14):
hsa-miR-615-3p hsa-miR-6739-5p hsa-miR-200a-3p hsa-miR-21-5p hsa-miR-200c-3p hsa-miR-6733-5p hsa-miR-34a-5p hsa-miR-3153 hsa-miR-221-3p hsa-miR-183-5p hsa-miR-4700-5p hsa-miR-574-3p hsa-miR-103a-3p hsa-miR-125a-5p
